Gene list: abnormal glossopharyngeal ganglion morphology
Species: Mus musculus (genes given as human orthologs)
Database: Harmonizome dataset MPO Gene-Phenotype Associations
Description: any structural anomaly of the two groups of sensory neuron cell bodies associated with the ninth cranial nerve (Mammalian Phenotype Ontology, MP_0001096)
Link: http://www.informatics.jax.org/searches/Phat.cgi?id=MP:0001096
Set type: phenotype
Association: gene-phenotype associations from phenotyping studies of knockout mice
Measurement: association by various assays depending on phenotype

Genes (28):
- ALDH1A2 (aldehyde dehydrogenase 1 family member A2)
- BDNF (brain derived neurotrophic factor)
- CHRD (chordin)
- CRKL (CRK like proto-oncogene, adaptor protein)
- DST (dystonin)
- EGR2 (early growth response 2)
- ERBB2 (erb-b2 receptor tyrosine kinase 2)
- ERBB3 (erb-b2 receptor tyrosine kinase 3)
- EYA1 (EYA transcriptional coactivator and phosphatase 1)
- GFRA1 (GDNF family receptor alpha 1)
- HOXA1 (homeobox A1)
- LMX1A (LIM homeobox transcription factor 1 alpha)
- MECOM (MDS1 and EVI1 complex locus)
- NEUROG1 (neurogenin 1)
- NEUROG2 (neurogenin 2)
- NR2F1 (nuclear receptor subfamily 2 group F member 1)
- NRG1 (neuregulin 1)
- NTF3 (neurotrophin 3)
- NTF4 (neurotrophin 4)
- NTRK2 (neurotrophic receptor tyrosine kinase 2)
- NTRK3 (neurotrophic receptor tyrosine kinase 3)
- PHOX2A (paired like homeobox 2A)
- PHOX2B (paired like homeobox 2B)
- PTK7 (protein tyrosine kinase 7 (inactive))
- RDH10 (retinol dehydrogenase 10)
- TBX1 (T-box transcription factor 1)
- TFAP2A (transcription factor AP-2 alpha)
- ZIC5 (Zic family zinc finger 5)
